Organism: Mus musculus
Source: Enrichr library MGI Mammalian Phenotype Level 4 2024
Set type: genes associated with a phenotype
Resource: http://www.informatics.jax.org/

Genes (38):
- Mapk8ip1 (mitogen-activated protein kinase 8 interacting protein 1)
- Cebpa (CCAAT/enhancer binding protein alpha)
- Foxo1 (forkhead box O1)
- Foxo6 (forkhead box O6)
- Lepr (leptin receptor)
- Fgf21 (fibroblast growth factor 21)
- Klf15 (Kruppel-like transcription factor 15)
- Cd36 (CD36 molecule)
- Pank1 (pantothenate kinase 1)
- Lpin1 (lipin 1)
- Nqo1 (NAD(P)H dehydrogenase, quinone 1)
- Tbc1d4 (TBC1 domain family, member 4)
- Cebpb (CCAAT/enhancer binding protein beta)
- Mir375 (microRNA 375)
- Adipoq (adiponectin, C1Q and collagen domain containing)
- Slc25a13 (solute carrier family 25 (mitochondrial carrier, adenine nucleotide translocator), member 13)
- Phox2a (paired-like homeobox 2a)
- Sesn2 (sestrin 2)
- Epm2aip1 (EPM2A interacting protein 1)
- Rarres2 (retinoic acid receptor responder (tazarotene induced) 2)
- Ncor2 (nuclear receptor co-repressor 2)
- Mstn (myostatin)
- Inppl1 (inositol polyphosphate phosphatase-like 1)
- Rraga (Ras-related GTP binding A)
- Gys2 (glycogen synthase 2)
- Steap4 (STEAP family member 4)
- Akt1 (Akt serine/threonine kinase 1)
- Ppargc1a (peroxisome proliferative activated receptor, gamma, coactivator 1 alpha)
- Slc39a14 (solute carrier family 39 (zinc transporter), member 14)
- Ffar1 (free fatty acid receptor 1)
- Acot13 (acyl-CoA thioesterase 13)
- Gatm (glycine amidinotransferase (L-arginine:glycine amidinotransferase))
- CCL13
- Txnip (thioredoxin interacting protein)
- Ank2 (ankyrin 2, brain)
- Fgl1 (fibrinogen-like protein 1)
- Bmal1 (basic helix-loop-helix ARNT like 1)
- Mc2r (melanocortin 2 receptor)

Gene list: Abnormal Gluconeogenesis MP:0003383
